Curated Gene Ontology annotations of one organism
Evidence codes: EXP inferred from experiment; IC inferred by curator; IDA direct assay; IEP expression pattern; IMP mutant phenotype; IPI physical interaction; ISS sequence or structural similarity

SOS response (biological process, GO:0009432)
- lexA2 (LexA repressor 2): involved in, IEP PMID:12471445
- lexA1 (LexA repressor 1): involved in, IEP PMID:18437426

glycerol metabolic process (biological process, GO:0006071)
- glpK (Glycerol kinase): involved in, ISS

molybdate ion transport (biological process, GO:0015689)
- modA (Molybdate-binding protein ModA): involved in, IC PMID:16879982

negative regulation of DNA-templated transcription (biological process, GO:0045892)
- lexA2: involved in, IEP PMID:12471445
- lexA1: involved in, IEP PMID:18437426

regulation of DNA-templated transcription (biological process, GO:0006355)
- clp (CRP-like protein Clp): involved in, ISS

23S rRNA pseudouridine(1911/1915/1917) synthase activity (molecular function, GO:0160140)
- rluD (Ribosomal large subunit pseudouridine synthase D): enables, ISS

ATP hydrolysis activity (molecular function, GO:0016887)
- virB11 (Type IV secretion system ATPase VirB11): enables, ISS
- virD4 (Type IV secretion system-coupling protein VirD4): enables, ISS

DNA binding (molecular function, GO:0003677)
- clp: enables, IDA PMID:19633082

DNA-binding transcription factor activity (molecular function, GO:0003700)
- clp: enables, ISS

DNA-binding transcription repressor activity (molecular function, GO:0001217)
- lexA2: enables, IPI with RefSeq:NC_003919.1 PMID:12471445; enables, IMP PMID:12471445
- lexA1: enables, IMP PMID:18437426

L-tryptophan 2,3-dioxygenase activity (molecular function, GO:0004833)
- kynA (Tryptophan 2,3-dioxygenase): enables, ISS

N-acetylornithine carbamoyltransferase activity (molecular function, GO:0043857)
- argF' (N-acetylornithine carbamoyltransferase): enables, ISS

cyclic-di-GMP binding (molecular function, GO:0035438)
- clp: enables, IDA PMID:19633082

glycerol kinase activity (molecular function, GO:0004370)
- glpK: enables, ISS

heme binding (molecular function, GO:0020037)
- kynA: enables, ISS

identical protein binding (molecular function, GO:0042802)
- XAC2622 (Toxin co-regulated pilus biosynthesis protein Q C-terminal domain-containing protein): enables, EXP (has input UniProtKB:A0AAI7ZGD2) PMID:21589901; enables, IPI with UniProtKB:A0AAI7ZGD2 PMID:21589901

molybdate ion binding (molecular function, GO:0030973)
- modA: enables, IDA PMID:24035743; enables, IDA PMID:18088604; enables, IDA PMID:16511325

protein binding (molecular function, GO:0005515)
- XAC2622: enables, IPI with UniProtKB:A0AAI8ESY0 PMID:27594685; enables, IPI with UniProtKB:A0AAI8ESY0 PMID:38486495
- pilZ (PilZ domain-containing protein): enables, IPI with UniProtKB:A0AAI7ZG06 PMID:22942245
- XAC2398 (PAS domain S-box protein): enables, IPI with UniProtKB:A0AAI7ZDW4 PMID:22942245
- virB9 (Type IV secretion system protein VirB9): enables, IPI with UniProtKB:A0AAI7ZGD2 PMID:38486495

protein dimerization activity (molecular function, GO:0046983)
- clp: enables, ISS

protein homodimerization activity (molecular function, GO:0042803)
- hemF (Oxygen-dependent coproporphyrinogen-III oxidase): enables, ISS

transaldolase activity (molecular function, GO:0004801)
- tal (Transaldolase): enables, ISS

transcription cis-regulatory region binding (molecular function, GO:0000976)
- lexA2: enables, IPI with RefSeq:NC_003919.1 PMID:12471445; enables, IMP PMID:12471445
- lexA1: enables, IMP PMID:18437426

tungstate binding (molecular function, GO:1901359)
- modA: enables, IDA PMID:16879982

cytoplasm (cellular component, GO:0005737)
- sdhE (FAD assembly factor SdhE): located in, ISS
- rluD: located in, ISS

extracellular region (cellular component, GO:0005576)
- XAC2609 (Lysozyme-like effector X-Tfe(XAC2609)): located in, EXP PMID:25743609; located in, EXP PMID:34983846

plasma membrane (cellular component, GO:0005886)
- virB11: located in, ISS

protein-DNA complex (cellular component, GO:0032993)
- lexA2: part of, IPI with RefSeq:NC_003919.1 PMID:12471445; part of, IMP PMID:12471445
- lexA1: part of, IMP PMID:18437426

type IV secretion system complex (cellular component, GO:0043684)
- XAC2622: is active in, EXP PMID:21589901
- virB9: is active in, EXP PMID:21589901

Organism: Xanthomonas citri subsp. citri 306
